rhombomere transformation
Mus musculus, Mouse Genome Informatics, Mammalian Phenotype annotations of single-gene genotypes

homeotic transformation of a specific rhombomere to adopt the fate of another

Identifier: MP:0012818
Synonyms: transformed rhombomeres
Parent terms: is a abnormal rhombomere morphology

Genes whose perturbation gives this phenotype (2):
- Hoxb2 (homeobox B2): Hoxb2<tm1Fmr>/Hoxb2<tm1Fmr> PMID:10230789
- Cyp26a1 (cytochrome P450, family 26, subfamily a, polypeptide 1): Cyp26a1<tm1.1Ptk>/Cyp26a1<tm1.1Ptk> PMID:11157778
